Organism: Homo sapiens
Source: Enrichr library Rummagene transcription factors
Set type: gene sets mined from supplementary tables of open-access papers
Resource: https://rummagene.com/

Genes (903):
FAIM2, ITGB2, MYL12A, AMPD2, KIF20A, GYPC, REPIN1, ENO4, RERE, OLFM3, PCTP, EDEM3, RLBP1, ADAMTS8, RPEL1, CMIP, NOVA1, ZNF716, GPR87, LATS2, SYTL2, CRADD, CHRM3, CRTAM, TRIO,
FOSB, ATP9A, MID1, CPM, PAG1, HHAT, CLIP2, SLC1A3, BCL11A, SYNDIG1, HDAC9, SLC7A5, PAQR8, LHX2, ANKHD1-EIF4EBP3, HCN2, ASH2L, FRMD4A, MYOM2, CENPN, TRIM55, ATXN7L1, CBX5, PIP4K2C, RAB13,
DPF3, EPB41L5, POU5F1, PRKCQ, PARD3B, PEAK1, VMP1, VGLL3, RAB11FIP1, ART1, ANGPT2, PTPRC, RASAL2, TMEM161B, RPE65, SMAD3, ADGRL2, PRICKLE1, RAP1BL, SGK1, FRMD5, SPOCK1, RGMB, TMEM158, SRSF2,
STARD9, NHSL1, TRIM64, IFIT3, ITGA2, FOXD4L6, ZNF732, MEF2C, NAT10, UBE2J2, PBX4, EPHX3, MYZAP, GREB1L, PLXNA2, LARP1B, SH3RF1, AMOTL2, TBC1D4, EFR3B, INO80C, ZMAT4, LPP, ZFYVE16, NUP210,
EML1, USP12, RBM20, TFPI, ATOH1, KNOP1, TVP23B, ZBTB48, FEZ2, CSNK1G3, LHFPL1, TTC7A, LPCAT2, LRRC8D, ZNF292, CDCP1, BST1, NOAZFP, DEFB115, MATN3, METTL27, VAT1L, KRAS, LRRC69, FAM216B,
HECTD2, NEDD4L, F7, GNA12, LIMS1, ZNF728, PLXNA1, SNTG1, MYPN, RNFT2, SERTAD1, ERCC1, FBN2, ZNF608, PUS3, SLC35F2, CDC42EP3, PIPOX, CDKN3, GCOM1, CDIN1, HNRNPCL4, LRCH3, FAHD2B, SUSD1,
PARD3, MAP3K15, GAP43, ANXA5, SLC18A2, ARHGAP26, SMNDC1, PPP2R2D, XDH, SUB1, OVCH2, INTS14, SACS, JPH2, OSTF1, PTPN14, FSCN1, CMC2, ZNF726, NUDT12, PPP2R2B, TVP23C, PIP4K2A, STAT5A, TRIM49C,
MAP4, SYT1, CEP112, MIMS1, ZNF117, PEPD, TSHZ3, KIRREL1, CRPPA, DACH1, ARHGAP12, RXFP1, PFKP, FOXD4L1, SPC24, SMAD7, PLCB1, MAP4K5, SNX16, RPL18A, HFM1, MAD2L1, IFFO2, RRAS, MAGEB1,
GLIPR2, IL7R, KIF26B, CCT8L1P, RSU1, DDX17, SLC13A1, SMARCA2, NSMAF, TLE1, SLC26A7, COG2, ZBTB38, MLPH, CCNJL, FAM50B, GDNF, CD2AP, RAP1A, CHSY1, IL9R, DSEL, ALG10, VMA22, SLIT3,
GALNT6, BICRA, JAK1, FOXN3, CDH4, CGGBP1, TRIM64C, GPD2, PCDH10, MAGI1, CD226, ZNF718, CCDC34, SND1, FGFR3, ADAM9, GAD1, TRIM49D1, IL18, ECT2, WWTR1, ERBIN, CDK11A, TSPAN2, KIF6,
ZNF708, MB21D2, TENM4, RBFOX2, NF1, ITGAV, PPP1R15B, ZCCHC14, QKI, IFNGR1, PLEC, EPN2, POLR2M, TPTE2, SLC38A11, KCTD12, CAMK2G, OXR1, SMCO4, DKK3, TANGO6, ANKRD33B, RIPOR3, KCNIP1, ZNF880,
IGF1R, EMB, MTHFD1L, THRB, SPIN4, RTN4, CTAG1A, NRP2, PATJ, RAP1B, MTERF1, ILDR2, KIF13B, EIF5AL1, PRICKLE2, GRM5, SLFN12L, TVP23C-CDRT4, TRIM51G, TRIM49D2, BAIAP2, ADRA2A, ZNF90, GRID2, NMT2,
H1-2, UNC5D, HCN1, NTM, MICAL2, SRGAP1, MAGEB2, PLXNA4, GRK5, AGBL4, SAMD4A, KHDRBS3, ZFAND6, ASMT, PICALM, VGLL4, ABCC3, AGPS, ADAMTSL1, NRSN2, CELSR1, OSMR, PREP, STK24, GBE1,
LYZL1, ANKRD1, RAD18, DIRAS2, CCDC97, PSMB7, SIAH3, ZNF697, CLPTM1L, SNX25, MRPS14, MAGEB4, CTAG1B, SLC7A14, KRTAP2-2, FBXO28, MBTPS2, RPE, KIAA0319L, DLL1, LRRC58, STK32A, TRIM43, DPYSL2, PLEKHA7,
EYA2, SEMA6A, HIVEP3, CYLC2, HLA-DRB3, CFAP20DC, MYLK4, ALDH3B1, AOPEP, FABP6, GPN1, ETAA1, ZNF595, SH3BP4, SEMA3A, JARID2, CCL2, TRAPPC9, TOX, CDK11B, CTSL, TRPS1, BCL2L1, CYFIP2, NEMP1,
NDST4, HRH1, KRTAP2-4, UBE2D3, CUBN, KCNA5, TMEM259, PRKAR2A, ANKRD10, INPP4A, BMP8A, PIM1, PLD5, NEK6, AHI1, COL9A1, ATP6V1F, AXL, ADAMTS6, SEC22B, SUPT7L, TBC1D7, LDLRAD3, TCF7L2, EPHA3,
CDH7, ROBO2, PTK2, CD5, DYNC1H1, PNKP, SPAAR, SPRY4, SAE1, IPMK, SLC25A26, CWH43, DAPK3, TTC34, KAT2B, HS1BP3, POU5F1B, CAVIN1, EIF4G3, FAM222B, PLEKHG2, SCHIP1, RFPL4B, RMND5A, SRGAP2,
DCP2, ADRB2, LTBP1, DENND2B, IWS1, INSYN2A, SLC17A5, SATB2, ACP7, LACTB, PPP4R1, ANKRD46, RDH14, MRTFA, POU3F2, CIPC, CD109, TAF12, LTF, MEIS1, EGLN3, RAPGEF4, MTBP, ERI3, ATXN10,
ARL4C, ALDH1A1, LYST, CFTR, MYO1E, TMCO1, UBE2E3, BMP8B, NPAS3, HMCN1, COL18A1, HNRNPC, CCDC9B, CSMD1, TNIK, BIRC2, MTCL1, ZNF490, THADA, BCL6, CPA5, MB, ASTN2, ARL4A, FBXL12,
DKK1, TNFRSF19, ARMH4, AAMDC, AGK, ACSL4, TRNP1, PRIM2, CREB5, GNL2, COP1, F2RL1, TRIM64B, FAHD2A, NKAIN2, ZNF274, ARHGAP42, CCDC47, HOXB1, HYI, DDR2, CNR1, PLCH1, ARID5B, RALYL,
TMCO4, CTNND1, INPP4B, STK31, KRTAP2-1, HLA-DRB5, XRCC4, DONSON, TRAM1L1, GADL1, SLF2, SKIDA1, MAFF, ALDH8A1, DACT1, SLFN12, TRAK1, CCNY, TRPM3, AJAP1, SIM2, SCNN1B, CLASP1, IGF2BP3, CDK6,
INHBB, BLOC1S3, PYGL, SMS, GJA1, TMEM64, SHROOM4, DENND2A, ACADVL, RORB, PRL, CCND1, KRTAP2-3, FAM114A2, ZNF3, RHOJ, ZG16B, FYB2, ERC2, PITX2, GALNT15, ADAT2, LHFPL6, ENTPD4, UBE2G2,
SESN3, TXNRD2, RPS14, BEX2, ASB3, TRIM51, CDH1, KRT80, TPTE, ABLIM1, NFIB, VXN, CPA6, CD36, GABRG3, LIF, HAO1, MYL12B, CDH2, TXNDC15, RGS1, COL4A6, NFATC2, ABR, CCN2,
MYL2, TOM1L2, CCDC107, MARCKS, SPRY2, IGFBP3, MLLT10, DNAH5, CARD10, LUZP2, PDCD5, SIM1, PTCHD4, FMN2, SYNPO, OTOGL, TNFAIP1, DIPK2A, FOXD4L5, UQCC1, CIRBP, CAPN12, TRIM77, EXOC3L4, AFAP1,
PRNP, CREB1, FBXW7, RARB, EIF5A, CTLA4, SFXN5, CIITA, SLC35F6, CCN6, EPHA2, GPR75-ASB3, PPP1R9A, ADAMTSL3, THAP2, PTCH1, HNRNPCL2, NDFIP1, SLC22A23, NOG, MAP1B, ADAMTS9, PIK3CG, SOCS3, ZNF329,
TRIM49, HNMT, HNRNPCL1, GLS, VAV3, PRR16, ZBTB20, MYO9B, SLC38A4, DMD, PHACTR4, SH3BGRL, TNS3, SLC35F1, PEX14, GMDS, WWC1, DAD1, ALG10B, PRRX1, CRIM1, DPYSL3, GADD45B, GREM1, TENM2,
ARMC12, CTDP1, ITSN1, SSH1, NEDD9, CPQ, PDGFC, ACKR3, NAA20, OR4C46, CCNH, ASAP1, SALL1, HMGA2, JAG1, AZIN2, PAWR, SHROOM3, TSC22D2, VSTM2L, PLET1, LPL, FAM216A, VAPA, LY9,
NEK11, ZXDA, SKAP1, ANO3, CC2D2A, PCDH7, TRIM43B, SYNM, HS6ST1, VSTM2A, ARID3B, LHCGR, XPNPEP1, ETS1, APLN, GRB14, SPP2, BCL10, TCF4, KIAA2013, GRIK2, FRS2, SPECC1, TRIM49B, MYLK,
SKA2, PHTF2, TLE4, FIBIN, TENT4B, PPP1CB, MAP9, OSBPL5, PNPLA3, CDCA4, IRF2BP2, SDK1, FANCC, AJUBA, SYNE1, PRKAG2, UGP2, RBBP8, CTSC, LIMCH1, TM4SF4, ZXDB, FTSJ1, SEL1L, EFNA5,
VAV1, SNU13, RUNX1, MACF1, PMF1, PMS1, PDE9A, ITGB1, MPDZ, KLF7, SPOCK3, ELAPOR1, MPC1, BEX1, ABCC4, HPS1, STMP1, RHOBTB1, ACTBL2, NINJ2, UXS1, SVIL, MYOF, RFFL, CABLES1,
HTR1B, MYCT1, CEMIP2, CDKN2C, GALNT7, BCAR1, NHLRC3, TOX2, IGF1, ANKRD55, HLA-DRB4, CCT8L2, SYNJ2, LYZL2, OSBPL9, MATN2, CLU, BARHL2, WNT3, FHL2, COL5A3, FOXD4L3, TOB1, ST3GAL3, GRXCR1,
CEP192, CHRM2, NEDD1, ZSWIM6, PAX8, CREB3L4, GLIS3, TMEM178A, VCL, CAMK2N1, FOXD4, CLASP2, BAG3, METTL15P1, PABPC5, CCDC81, NNMT, COG3, HEXB, MAFK, CMSS1, CTBP1, LRMDA, PFDN1, CBR4,
KCNE4, MAT2B, COL4A1, MRPL30, ELAPOR2, NTRK2, FARP1, NDUFB4, PPFIA2, ZBTB5, RASSF8, NRG3, ZBTB10, METTL15, LYPD1, PMF1-BGLAP, BACH2, NXN, COL11A1, HLA-DRB1, INPP5A, HSF2BP, ARHGEF28, MYO5B, MYO16,
FRMD6, FAM20C, DLG2, BNC2, APH1B, PBRM1, SLC38A2, DRC9, KCNMB2, MTHFS, NRIP1, WBP11, LDOC1, TUBGCP3, TMC1, DPF1, MAP2K5, SHB, PRKCH, CLEC4A, LMOD2, FOXD4L4, TPCN2, PSAP, EXOC2,
CHRNA1, ADAMTS18, POLR2I, CCNK, SAP30BP, VANGL1, SOX9, PPP6R3, TMSB10, IRF1, TTC32, PWWP2A, SLC25A18, CCN1, MRPL33, LAMB1, DAB1, RASEF, SULF1, TMEM170B, GXYLT1, SPAG7, TRIM37, PDCD1LG2, SGO1,
KCNJ16, PAX6, TTYH3, ANKHD1, MAP4K4, SMAD2, CLEC16A, ENAH, RAD51B, RALGAPA2, SUGCT, KLF5, REEP3, CCDC9, AKAP10, NT5E, CTSV, NCOR2, HMGCLL1, LRRC4C, ADAM12, RASA3, CPNE7, ZFP64, NLRC5,
TLR4, BCR, PLAU

Set: PMC7397849-supp Gad.338681.120 Supplemental Table S3.xlsx-S3K Peaks wtYAP1 TEAD4-Unnamed 11 TEAD4
Study: PMC7397849
